Set: PMC3088722__F6
Species: Homo sapiens
Database: Harmonizome dataset PFOCR Pathway Figure Associations 2023
Description: Latent Pro-Survival Function for the Mir-290-295 Cluster in Mouse Embryonic Stem Cells (Pathway Figure Optical Character Recognition, )
Study: PMC3088722
Link: https://pfocr.wikipathways.org/figures/PMC3088722__F6.html
Set type: pathway

Genes (29):
- ERCC3 (ERCC excision repair 3, TFIIH core complex helicase subunit)
- NDN (necdin, MAGE family member)
- CRADD (CARD and death domain containing adaptor protein)
- LATS2 (large tumor suppressor kinase 2)
- RBL2 (RB transcriptional corepressor like 2)
- DDB2 (damage specific DNA binding protein 2)
- CCNG1 (cyclin G1)
- PTP4A3 (protein tyrosine phosphatase 4A3)
- TP53INP1 (tumor protein p53 inducible nuclear protein 1)
- TGFBI (transforming growth factor beta induced)
- CDKN1A (cyclin dependent kinase inhibitor 1A)
- BIRC6 (baculoviral IAP repeat containing 6)
- GAS2 (growth arrest specific 2)
- EI24 (EI24 autophagy associated transmembrane protein)
- PRIM2 (DNA primase subunit 2)
- CLIC4 (CLIC family member 4)
- BRF1 (BRF1 general transcription factor IIIB subunit)
- CDKN2D (cyclin dependent kinase inhibitor 2D)
- CDK4 (cyclin dependent kinase 4)
- TP53 (tumor protein p53)
- SCMH1 (Scm polycomb group protein homolog 1)
- CASP2 (caspase 2)
- ZBTB17 (zinc finger and BTB domain containing 17)
- PEG3 (paternally expressed 3)
- CTCF (CCCTC-binding factor)
- ZNF346 (zinc finger protein 346)
- CKS1B (CDC28 protein kinase regulatory subunit 1B)
- KDM2B (lysine demethylase 2B)
- TBX2 (T-box transcription factor 2)
